Secondary malignant neoplasm of bone
Homo sapiens, DisGeNET, all sources

UMLS: C0153690
Class: Neoplastic Process

Score 0.1 to 0.3 (25):
KLK3, AR, BMP7, RUNX2, CEACAM5, EGFR, ERBB2, ESR1, FOLH1, HIF1A, IL11, MET, TNFRSF11B, PLAG1, PROS1, PTHLH, CXCL12, VEGFA, CXCR4, TNFSF11, TNFRSF11A, NPEPPS, DKK1, SMUG1, PSAT1

Score below 0.1, mostly text-mined (622):
CD44, IL6, SPP1, TGFB1, HGF, KRAS, PTEN, BTF3P11, TP53, GDF15, MIR34A, BMP2, CTNNB1, CXCL8, MMP9, ALPP, ATHS, CDH11, CCN2, CTSK, MMP2, PTH, SLPI, POSTN, CCL27,
ATRNL1, PDLIM3, NAT10, ASRGL1, DPEP1, EDN1, FGF2, GLI2, ITGA5, KDR, LOX, SMAD4, MST1, PAM, PIK3CA, PTGS2, PTH1R, SPARC, ZEB1, PSCA, LRIT1, SOST, SHCBP1, MIR145, CD24,
JAG1, AKT1, CASR, CSF1, DCN, ERBB3, IGF1, MUC1, PIK3CB, PIK3CD, PIK3CG, MAPK1, THBS2, TNF, TWIST1, TNFSF10, PROM1, NOG, SEMA4D, CXCR6, HPSE, SLC4A9, MIR141, MIR214, AFP,
ALCAM, AXL, BCL2, BGLAP, BMP6, BRAF, BRCA2, CASP9, CDKN2A, CCR4, CCR5, CTSB, CYP19A1, EDNRA, EGR1, EPHB2, EREG, ERG, ETS1, EZH2, F2R, FASN, FGFR1, FOXC2, FN1,
FUT6, ICAM1, IKBKB, IL6R, IL7, CXCR2, IDO1, IRF7, ITGAV, KIT, MMP1, MMP13, MT-CO2, NOTCH1, NOTCH3, CCN3, NTRK1, ROR1, PRL, PTX3, S100A4, SATB1, CCL2, SELE, SRF,
ST14, STAT3, MAP3K7, TGFBI, NR2C2, VCAM1, VDR, VIM, TRPV1, FGF23, FZD8, SOCS1, NR1I2, KLF4, CITED2, YAP1, STIP1, MMRN1, WWTR1, TOX3, SETD2, CD274, RMC1, LARP6, DCAF6,
TGIF2, SMURF2, FSD1, SLC52A2, FSD1L, ORAI1, PWAR1, MIR106B, MIR182, MIR203A, MIR205, MIR21, MIR210, MIR33A, MIR96, MIR429, A2M, ABL1, ACACA, ACP5, ACP3, ADM, ADRA1A, ADRA2B, AGER,
NR0B1, ALB, ALDH1A1, ALK, ANGPT1, ANGPT2, BIRC2, APOE, FAS, AREG, RHOB, ARHGAP1, ARNT, ATF3, ATP6V1C1, AZGP1, B2M, BACH1, BCL9, BDNF, BRCA1, BRS3, BSG, BST2, BUB1,
C5AR1, FMNL1, DDR1, CAPS, CASP3, CD22, CD34, CD40, CD59, CD68, ADGRE5, CDH1, CDKN1C, CENPF, CHEK1, CHI3L1, CMA1, CCR3, CNTN1, CREB1, CREBBP, CRK, CRKL, MAPK14, CSF2,
VCAN, CST3, CST6, CSTA, CTSD, CTSL, CYP27B1, DAG1, DBH, DHCR24, DIO3, DMBT1, DMP1, DNMT1, DPP4, DPYSL3, ATN1, RCAN1, EFNA1, EGF, EGR4, EIF4E, ELN, MARK2, CTTN,
ENO1, ENO2, ESR2, ESRRA, F2RL1, F3, F13A1, FABP4, FES, FGF13, FGFR2, FOXF2, FOXO1, FLT1, MTOR, FRZB, FUS, FUT3, GDF1, GDF2, GJA1, GLG1, GNB3, CXCR3, GPR42,
GPX1, GRN, GRM3, GRP, GTF2I, HDGF, HLCS, HMOX1, HOXB7, HP, AGFG1, HSPB1, HSPB2, TNC, IBSP, IFIT3, IFNB1, IFNG, IGF1R, IGFBP3, IL1A, IL1B, IL6ST, IL7R, TNFRSF9,
CXCL10, ITGA2, ITGA4, ITGAL, ITGB2, JUN, CD82, KLK1, KLK2, KRT13, L1CAM, LAMB3, LAMP2, LEP, LIFR, LMNA, EPCAM, SMAD3, SMAD5, SMAD7, MAOB, MAZ, MC1R, MCAM, MCL1,
MCM3, CD99, MMP3, MPZ, MTTP, MYB, MYC, MYCN, CEACAM6, DRG1, GNE, NME1, NOS3, NRAS, YBX1, NTRK3, DDR2, OPRD1, OSM, P2RX7, SERPINE1, PCDH7, PDGFRA, ENPP1, PDYN,
PECAM1, PENK, PGF, PGR, SERPINB5, PITX2, PKM, PLG, PLIN1, PMP22, PPARG, PPM1A, PPP3CA, PRKDC, MAPK3, MAPK7, MAP2K5, MAP2K7, LGMN, PRTN3, PSMB9, PTK2, RAB5A, MOK, RAG2,
OPN1LW, REST, RNH1, ROS1, RPLP2, RYR1, SERPINB3, CCL7, CCL20, CCL22, CXCL6, CXCL5, SDC1, SDCBP, SDHB, SELPLG, SGK1, SH3BP2, SLC16A1, SNAI2, SNAI1, SOD2, SOX5, SRC, SREBF2,
SST, SSTR4, VAMP1, TACR2, ADAM17, TACR1, TAT, TBX1, TAFAZZIN, TBX2, HNF1A, TCF7, CRIPTO, CRIPTO3, PRDX2, TEK, TERT, TFF3, TG, TGFA, TGFBR1, TGM2, TIMP2, NKX2-1, TLR4,
TM7SF2, TMPRSS2, CLEC3B, TNFAIP3, TNFRSF1A, TOP3A, TRAF3, TRAF6, TYR, UCP1, UGT8, EZR, WNT5A, WNT11, XIST, XPO1, XRCC1, XRCC3, ZNF217, ZNF236, SCLC1, AIMP2, ARHGEF5, MFAP5, CLLS2,
NRIP1, BAP1, SMARCA5, CNTNAP1, COPS3, API5, AKR1C3, RIPK1, TNFSF14, ADAM9, TNFRSF6B, DLK1, TRIM24, NRP1, SOCS2, CFLAR, CCN4, KAT2B, SQSTM1, MBD2, HSPB3, GPRC5A, MTA1, SLC16A4, SLC16A3,
LPAR2, GPR55, ITGBL1, GRAP2, ABCG2, PICK1, ATG5, ADAMTS1, PTGES, CXCL14, GTF2IRD1, KLK4, DCAF1, DOCK4, BMS1, ZEB2, SETDB1, MRC2, CHAF1A, ABCC5, LRPPRC, CALCRL, RAMP1, SIGMAR1, PAK4,
TNIP1, DLC1, NDRG1, SPON2, VAV3, GPNMB, ATG7, AHSA1, SPINT2, RAI2, NEU3, PPP1R13L, RALBP1, IL24, MGLL, MCF2L2, TAB2, ANGPTL2, LEMD3, PGLS, SLC39A6, SPDEF, BRMS1, RNF19A, SOSTDC1,
SH2B1, POLDIP2, NOC2L, ERAL1, BMP10, MCAT, SGSM3, EML4, MCTS1, NOP53, ADGRE2, NOX4, PCA3, DERL2, TNFRSF12A, TRIAP1, VTA1, WWOX, MAP3K20, SHC3, CYCS, KRT20, SLC52A1, PBRM1, DEPDC1,
PAG1, PMEPA1, ACKR3, PCBP4, SMURF1, CXCL16, TNN, MLPH, PAGR1, RIOX1, PDGFD, SESN2, ANTXR1, RPAIN, WDR20, MTG1, DNER, MUC16, CAVIN3, NACC1, AZIN2, TRIM9, UCN3, TNFRSF13C, TWIST2,
PTRH1, LRATD2, MGR1, MED19, FOLH1B, SPDYA, NPNT, KCNK18, GADL1, MALAT1, LIAT1, ARLN, MIRLET7B, MIRLET7C, MIRLET7G, MIR100, MIR10B, MIR127, MIR139, MIR143, MIR146A, MIR152, MIR154, MIR191, MIR192,
MIR19A, MIR200B, MIR200C, MIR204, MIR133B, MIR335, MIR379, MIR409, MIR505, NME1-NME2, MIR582, MIR590, HOTAIR, KLLN, ZEB2-AS1, MIR466, OCLN, COMETT, MTCO2P12, LINC02605, H3P7, H3P10
